Set: hsa-miR-498
Species: Homo sapiens
Database: Harmonizome dataset TargetScan Predicted Nonconserved microRNA Targets
Description: microRNA 498. microRNAs (miRNAs) are short (20-24 nt) non-coding RNAs that are involved in post-transcriptional regulation of gene expression in multicellular organisms by affecting both the stability and translation of mRNAs. miRNAs are transcribed by RNA polymerase II as part of capped and polyadenylated primary transcripts (pri-miRNAs) that can be either protein-coding or non-coding. The primary transcript is cleaved by the Drosha ribonuclease III enzyme to produce an approximately 70-nt stem-loop precursor miRNA (pre-miRNA), which is further cleaved by the cytoplasmic Dicer ribonuclease to generate the mature miRNA and antisense miRNA star (miRNA*) products. The mature miRNA is incorporated into a RNA-induced silencing complex (RISC), which recognizes target mRNAs through imperfect base pairing with the miRNA and most commonly results in translational inhibition or destabilization of the target mRNA. The RefSeq represents the predicted microRNA stem-loop. [provided by RefSeq, Sep 2009] (NCBI Entrez Gene Database, 574460)
Link: http://www.targetscan.org/cgi-bin/targetscan/vert_70/targetscan.cgi?mirg=hsa-miR-498
Set type: microRNA
Association: target gene-microRNA associations predicted using nonconserved miRNA seed sequences
Measurement: association by computational motif search

Genes (482):
NSMCE2, MMAA, S100A16, RSPH4A, GPR171, DSN1, KCNT2, CCDC186, CLTRN, TMEM69, MED14, CCR5, RFESD, SLC16A4, ATP5F1E, GLMN, UNC80, SF3B6, ITFG1, CCDC59, PRDX4, LPCAT2, PPIP5K2, PSMA2, AKAP8,
ZBED11, MBL2, RNF141, CACNA2D4, NUDT19, PAQR8, BTK, ZNF70, BMI1, CHI3L1, NSD3, TRIM13, CPT2, ZNF577, NEK9, LETMD1, COL11A1, TIMM17A, LOC643802, RPL22L1, TP53BP2, CXCR6, GCOM1, UBE2D2, ZNF626,
UBLCP1, CACNA2D3, INSC, SCO1, STAT4, SPICE1, GFOD1, RAD18, KLC4, SUMO3, MCF2, TRAT1, NOSTRIN, SLC2A3, GOSR2, ZNF449, DZIP3, SFXN4, COMMD3-BMI1, C12orf76, YIPF1, KRTAP2-3, CACNG1, FAM217B, GFPT2,
GPAT3, SLC25A17, SLCO5A1, HYPK, ZNF79, RAB22A, ASB4, ELK4, OLR1, ZBTB21, HMCN1, TMPRSS11A, CMTM3, RIN2, TIGD3, ASB15, TLL1, PGM2, AMACR, PPM1B, QKI, CD1E, TBX5, TRAK2, CAPZA2,
TMTC1, DCAF4L2, ACAD9, RPL13A, AHCTF1, SLC30A6, DEMA1, PABIR1, HAVCR2, SPN, ALDH1A3, BCAP29, C1orf56, GPKOW, CARD6, BACH1, PRC1, HRK, HAUS4, GABRG1, RAD52, TLCD4-RWDD3, ZBTB24, PMEPA1, ZDBF2,
TFPI, MAP3K20, MLANA, HEBP2, ZNF689, TMEM196, CRCP, AP5M1, CD46, POLR3A, BRWD1, ERICH4, HPS3, IL19, ATP6AP2, GNA12, ZNF681, SPAG6, NT5DC3, RGS7BP, MTRNR2L5, GALNT1, OLAH, HTR1F, RNF20,
SCIN, LYPD6, MYH15, GDF10, ST6GAL2, MATN3, PPP3R2, CAPRIN1, FAM135B, BCL2L1, BACE1, ZNF532, CAVIN2, SLC27A4, GYPA, WASF1, EIF2AK4, PCDH18, HMOX1, ODC1, C10orf88, CA13, DISC1, SKP1, HDAC2,
EDN3, ASGR2, IPO4, SMC2, DTNA, CACNB2, EIF1AX, SLC3A1, PDE4B, PRPF38A, RIPK4, DPP4, STX17, LIN28B, RASSF6, SLITRK2, RTP1, TPD52L3, PIKFYVE, CNTNAP5, ASGR1, DNAJB9, ERCC8, KICS2, SLC11A1,
ARHGEF3, GGACT, FCAR, FAM117A, DNAJB4, PLEKHG1, CD93, PPP1R3D, CLIC2, GAL3ST3, SFMBT2, IL18BP, NIPSNAP2, ZNF605, TNS1, ERI2, STBD1, COL4A1, ACTR3, MYO1F, ATL1, SIX1, SRSF8, DBF4, DTHD1,
PTPRD, LOC100130451, PYCARD, ZNF3, HAUS6, PRKAG2, MTRF1L, ZNF280B, ACTR6, LPP, DBT, DNAH5, PPIC, JAG1, RERG, CABP4, RBM24, HK2, FOCAD, COBL, SLC47A1, UBXN10, EYA1, GNPDA2, TSPYL4,
NLGN1, MACC1, DCUN1D4, SLFN12, RB1CC1, E2F2, PBRM1, OSBPL1A, RNF183, IRF4, LRRC58, IQCH, KNSTRN, OPA1, SENP8, SIN3B, ARHGAP32, CATSPERT, MAP3K5, DAPK1, TTC33, YWHAB, BORA, ADAP2, COPS3,
HOXA9, ZFP36L1, GCNT1, ZNF302, RNASEH2B, ANKS1B, CRADD, CCDC90B, FAM135A, SVOP, RASL11B, NCF2, PABPC5, TWIST2, SLC25A46, SOCS2, STPG4, AKR1B10, ZNF594, JAGN1, SUPT7L, PCYOX1L, OLA1, AGPAT5, IL21R,
C2CD4A, MAPDA, KIF1B, CD109, MTUS1, C6orf118, LINC03122, BANK1, FAM133B, TMEM254, RSRC1, LINC02694, PCDH20, WSB2, ZNF440, ADORA2B, CAMKK2, WIF1, RNF41, ZNF160, WHAMM, LAMTOR1, LMO3, VWA5A, RGPD4,
CLEC7A, SLC2A1, LCE1E, POLR2M, ABCD4, GCC2, SLC13A3, SLFN11, BCLAF1, ZC3H14, PTPRC, SHOX, SMAD1, OAS2, TM9SF1, GLT1D1, CCL8, SCP2, BCL2L13, CNIH1, DYNLL2, WDR17, PARD6G, ASB7, FAM20A,
KIF5B, LRRTM4, SPIN4, NEDD9, SNAPIN, MRC2, RNF19A, CCR4, CYP4V2, FASTKD2, SDCCAG8, GABARAPL2, SLC9A8, CXCL13, RGS18, CASS4, ZNF69, PIP4P2, MAP4K3, CEP76, RGPD8, ADGRE2, GALNT7, PLAAT5, C9orf72,
RGPD5, ZNF491, SLC26A7, FBLN1, FZD4, EEF1AKMT3, HP1BP3, PROM2, RGPD3, IFNAR1, ANKRD40, SLC22A15, RGPD6, PTTG1IP, PARP9, TRMT44, ADAD2, GPR83, KCNN3, TOMM20, SLC25A45, TMEM71, WFDC12, PRELID2, RMDN1,
SLC25A24, GUCY1A1, TSEN15, ANK3, TMSB4Y, ZNF679, TRIM44, TTLL2, SAPCD2, ESRP1, EDNRA, IRF8, FAXDC2, FAM8A1, LARP4, FAM221B, NCAM2, ZMYM5, NMNAT1, TRIP4, DNAI1, CA6, SEC22A, GRIN2A, SLC18A1,
CDK17, INTS14, BRCA1, GATA1, ADCY6, SEC24A, FECH, PER3, MORN1, VTCN1, RRAGA, ZNF28, RAB9B, MAPK9, AMER3, ITSN1, C1orf162, SLC30A10, KCNK10, SGK1, MPZL1, FOSL1, CEBPG, GLB1L, MAGEA5P,
RRP36, PYCR3, MAP7D2, STXBP5, LOC100533997, HES6, CSPG5, ZNF552, ATM, NKRF, IFT22, MR1, ADGRL2, BEND2, DOCK2, ITGA10, ALG6, INTU, RNF169, SYNPO2, PDP2, GRIA2, PML, TBC1D9, IL18R1,
SRFBP1, KDM4C, MYADM, SSR1, SYT14, ANKRD34C, RNASEH2C
